Organism: Homo sapiens
Source: ChEA3 tissue library, lymphatic
Content: genes co-expressed with the factor in samples of this tissue

Co-expressed genes (300):
SERPINB2, IL1B, CXCL5, HIVEP2, WHAMM, OTUD4, PRDM2, ATXN7, CXCL3, AC131263.1, TNFAIP6, PPTC7, CD44, CCR7, USP36, AC004824.1, AC004824.2, KAT6A, CDC42SE2, CCNI, REL, RP11-62J1.3, AC010733.5, SESN3, PATL1,
ZHX2, ARID5B, SCAF4, KMT2A, NECTIN4-AS1, LY9, DNAJC19P5, RUBCN, PHACTR2P1, RP11-1113L8.6, SIPA1L1, CD55, SPEN, TAB2, GNA13, GATAD2B, SLC7A6OS, PABPC1, SETD2, PRDM4, FOXP1, IGKV3D-7, CTA-276O3.4, RP11-712B9.6, NDE1,
NFKB1, ABC13-47488600E17.1, HLA-U, KDM7A, PRRC2C, AP000936.1, MTRNR2L2, EREG, TRAV12-1, KDM6B, TNIP3, MTRNR2L10, NFATC2, USP24, BAZ1A, PPP2R5C, P2RY10, SLAIN2, CTD-2370N5.3, RNF38, TRBV24-1, IL1A, EZR, MTRNR2L6, IGKV1-6,
ZBTB21, KMT2E, STC1, FGF9, TP53BP2, RPL21P123, CTD-2017C7.3, AC005086.2, GID4, CCDC174, PLEKHA1, B4GALT1, NSD3, CHD2, FAM193A, UBE2R2, SETD5, AKR1B10P2, TLK1, RP11-603J24.9, KLF3, DCAKD, ZCCHC2, RNMT, CDR2,
CDKN1B, HK2, ETV3, AC007347.1, C12orf42, PFKFB3, CCL7, WAC, MTRNR2L11, IGKV3-20, CTC-454I21.3, TENT4B, CSNK2A2, ATP5MFP6, MXI1, EP300, HEATR6, RPLP2, ZNF165, ZNF175, PITPNC1, TRAV8-6, PAPOLG, CXCR4, ZDHHC2,
BACH2, PKNOX1, SLC2A3, TRAV38-2DV8, BACH1, LRRC8C, AC005086.1, RP3-425C14.6, IL1RN, CXCL1, BIRC3, MTRNR2L5, NAP1L6P, POGZ, TRAV8-1, OR7A5, RNF111, CTD-2010I16.1, PDE4B, CCNT1, WIPF1, AC073657.1, FBXL20, BRAF, ITPKB,
IGLJ3, RP11-253I19.4, CLIP1, NELL2, VN1R83P, ZNF775, SIN3A, AC107081.1, RP11-201O14.2, AL691477.1, DNAJB7, ELF1, MBP, GPR183, HIVEP1, TRAV26-1, SERPINB9, TICAM1, THAP2, AC074338.4, ZNF284, TET2, BCORL1, RFX7, PHF12,
PIAS1, RP3-453I5.2, BRD10, SIK3, CYP2F2P, AC090154.1, PROSER3, CEP120, SRARP, RP13-130D24.1, MTRNR2L7, AP001052.1, JARID2, RP11-14I17.1, TRAV29DV5, RP11-478C6.4, RSBN1, ZBTB25, BICRAL, SELL, WDR44, SP1, ARRDC5, SPATA32, CXCL8,
TAF3, ZC3H12D, ABCB11, ZBTB4, MIMS1, RP11-266I3.1, KDM3A, RP11-109N23.5, IGHJ3, PNPLA5, SLC12A6, RLF, EPB41, HABP4, ZNF430, DYRK1A, PHLPP2, SERTAD2, NR4A2, SH3KBP1, IDS, CD84, COX7CP1, KDM2A, SNN,
AL132640.1, TAF4B, CD5, RP5-1022E24.6, ZNF571, HGSNAT, AL353662.1, RRAGC, ELK4, AC004953.1, IGHV6-1, CCSER2, CNOT1, CTD-2547L16.3, PLAGL2, CRTC3, TNFSF15, ABLIM1, CHRAC1, ZNF398, FOXP3, CREBBP, TRAJ35, PTPRC, CEP95,
OR7E115P, ATXN7L1, AL645728.1, MTRNR2L8, PPEF1, SGTB, CXorf65, VEZF1, RAB21, GABRB2, CTB-20D2.1, ATXN2, PPARD, TPP1, RAB2B, ZXDB, DDX18, STIM2, SMCR8, RP5-1000K24.2, RP11-797H7.1, MTCO2P2, AMD1P4, RP11-188C12.2, MXD1,
RP11-113K21.1, ADAMTS9, PTP4A1, RP11-231P20.6, PHF3, XPO6, TRAV39, CBL, AC073072.1, NONOP2, IGHVII-23-1, REDIC1, CFAP206, MAPK1IP1L, ANKRD45, SLC6A16, RP1-128O3.5, AC011742.3, DUSP16, RP11-662B19.1, AFTPH, MTRR, AFF1, ZSWIM6, PRXL2C

Transcription factor: SMAD3 (SMAD family member 3)
